Organism: Arabidopsis thaliana
Source: Gene Ontology annotations
Aspect: molecular function
Evidence codes: IBA biological aspect of ancestor; IEA electronic annotation

Genes annotated directly: enables, IEA; IBA (5):
- AT2G35390 (Phosphoribosyltransferase family protein)
- AT2G42910 (Phosphoribosyltransferase family protein)
- AT2G44530 (Phosphoribosyltransferase family protein)
- PRS2 (phosphoribosyl pyrophosphate (PRPP) synthase 2)
- PRS3 (phosphoribosyl pyrophosphate (PRPP) synthase 3)

GO term: ribose phosphate diphosphokinase activity
Catalysis of the reaction: D-ribose 5-phosphate + ATP = 5-phospho-alpha-D-ribose 1-diphosphate + AMP + 2 H+.
Identifier: GO:0004749
Synonyms: ribose-phosphate pyrophosphokinase activity
Parent terms: is a diphosphotransferase activity
